Organism: Homo sapiens
Source: Enrichr library Rummagene transcription factors
Set type: gene sets mined from supplementary tables of open-access papers
Resource: https://rummagene.com/

Genes (104):
- SRF (serum response factor)
- AMOT (angiomotin)
- NFE2L2 (NFE2 like bZIP transcription factor 2)
- HSPB1 (heat shock protein family B (small) member 1)
- HMOX1 (heme oxygenase 1)
- MMRN2 (multimerin 2)
- PRKD2 (protein kinase D2)
- NR2E1 (nuclear receptor subfamily 2 group E member 1)
- PLK2 (polo like kinase 2)
- SH3BP1 (SH3 domain binding protein 1)
- NRP1 (neuropilin 1)
- CSNK2B (casein kinase 2 beta)
- KLF4 (KLF transcription factor 4)
- AMOTL1 (angiomotin like 1)
- MYH9 (myosin heavy chain 9)
- GPX1 (glutathione peroxidase 1)
- P2RX4 (purinergic receptor P2X 4)
- HDAC7 (histone deacetylase 7)
- NUS1 (NUS1 dehydrodolichyl diphosphate synthase subunit)
- AKT1 (AKT serine/threonine kinase 1)
- MEOX2 (mesenchyme homeobox 2)
- PTK2B (protein tyrosine kinase 2 beta)
- APOA1 (apolipoprotein A1)
- SRPX2 (sushi repeat containing protein X-linked 2)
- PDCD10 (programmed cell death 10)
- EFNA1 (ephrin A1)
- EPHA2 (EPH receptor A2)
- ITGB1 (integrin subunit beta 1)
- ABL1 (ABL proto-oncogene 1, non-receptor tyrosine kinase)
- MIA3 (MIA SH3 domain ER export factor 3)
- SP1 (Sp1 transcription factor)
- ID1 (inhibitor of DNA binding 1)
- MAP2K5 (mitogen-activated protein kinase kinase 5)
- PLCG1 (phospholipase C gamma 1)
- PRCP (prolylcarboxypeptidase)
- HRG (histidine rich glycoprotein)
- VASH1 (vasohibin 1)
- HDAC9 (histone deacetylase 9)
- KDR (kinase insert domain receptor)
- PDPK2P (3-phosphoinositide dependent protein kinase 2, pseudogene)
- SPRED1 (sprouty related EVH1 domain containing 1)
- GPLD1 (glycosylphosphatidylinositol specific phospholipase D1)
- FGFR1 (fibroblast growth factor receptor 1)
- NOS3 (nitric oxide synthase 3)
- PPARG (peroxisome proliferator activated receptor gamma)
- CIB1 (calcium and integrin binding 1)
- SLIT2 (slit guidance ligand 2)
- THBS1 (thrombospondin 1)
- ANXA1 (annexin A1)
- FGF18 (fibroblast growth factor 18)
- EFNB2 (ephrin B2)
- MAP2K3 (mitogen-activated protein kinase kinase 3)
- ROBO1 (roundabout guidance receptor 1)
- MEF2C (myocyte enhancer factor 2C)
- AKT3 (AKT serine/threonine kinase 3)
- ITGB1BP1 (integrin subunit beta 1 binding protein 1)
- NF1 (neurofibromin 1)
- PRKD1 (protein kinase D1)
- PIK3R3 (phosphoinositide-3-kinase regulatory subunit 3)
- GREM1 (gremlin 1, DAN family BMP antagonist)
- NOTCH1 (notch receptor 1)
- STARD13 (StAR related lipid transfer domain containing 13)
- PTGS2 (prostaglandin-endoperoxide synthase 2)
- FBXW7 (F-box and WD repeat domain containing 7)
- DLL4 (delta like canonical Notch ligand 4)
- GATA2 (GATA binding protein 2)
- MAP3K3 (mitogen-activated protein kinase kinase kinase 3)
- HMGB1 (high mobility group box 1)
- CARD10 (caspase recruitment domain family member 10)
- ACVRL1 (activin A receptor like type 1)
- STAT5A (signal transducer and activator of transcription 5A)
- RHOA (ras homolog family member A)
- PRKCA (protein kinase C alpha)
- FOXC2 (forkhead box C2)
- PDGFB (platelet derived growth factor subunit B)
- HDAC5 (histone deacetylase 5)
- EPHB4 (EPH receptor B4)
- MECP2 (methyl-CpG binding protein 2)
- ADAM17 (ADAM metallopeptidase domain 17)
- CLEC14A (C-type lectin domain containing 14A)
- VEGFA (vascular endothelial growth factor A)
- TBXA2R (thromboxane A2 receptor)
- EGR3 (early growth response 3)
- SCARB1 (scavenger receptor class B member 1)
- CD40 (CD40 molecule)
- TMSB4X (thymosin beta 4 X-linked)
- NR4A1 (nuclear receptor subfamily 4 group A member 1)
- AGTR2 (angiotensin II receptor type 2)
- ALOX12 (arachidonate 12-lipoxygenase, 12S type)
- RHOJ (ras homolog family member J)
- PDPK1 (3-phosphoinositide dependent protein kinase 1)
- FGF2 (fibroblast growth factor 2)
- FGFBP1 (fibroblast growth factor binding protein 1)
- VEGFC (vascular endothelial growth factor C)
- JUP (junction plakoglobin)
- PIK3C2A (phosphatidylinositol-4-phosphate 3-kinase catalytic subunit type 2 alpha)
- EMP2 (epithelial membrane protein 2)
- HIF1A (hypoxia inducible factor 1 subunit alpha)
- SIRT1 (sirtuin 1)
- ETS1 (ETS proto-oncogene 1, transcription factor)
- ANGPT1 (angiopoietin 1)
- ANGPT2 (angiopoietin 2)
- SOX18 (SRY-box transcription factor 18)
- APOE (apolipoprotein E)

Gene list: PMC8256365-JCMM-25-6373-s003.xlsx-ONECUT1 GO BLOOD VESSEL ENDOTHE-PROBE ONECUT1
Study: PMC8256365
